NKX3-2 (NK3 homeobox 2)
Homo sapiens, ChEA3 tissue library, circulatory

Content: genes co-expressed with the factor in samples of this tissue

Co-expressed genes (300):
TMEM92, C9orf50, FMO4, RP11-496H1.1, H2BW2, FGF21, AKR1C7P, RP11-511B7.1, RP11-753C18.8, RP11-328L11.1, RPL36AP6, AF277315.13, RP11-640N20.1, PABPC1P5, AC254995.1, HPCAL4, FXYD7, FAM209B, APOOP5, RAD1P2, AC208162.1, AC225828.1, AC254847.1, MYL11, IL27,
TRAV26-1, SUMO1P1, OR5K2, RP11-537I16.2, TRBV14, TRAJ26, AC087651.2, RPL30P1, RP11-161H23.8, KB-1410C5.4, OFD1P13Y, CCNT2P1, CLECL1, CH17-262O2.2, TRAV13-1, TRAJ53, RFPL2, EIF1P4, AC011816.1, CXorf65, RP11-454H13.1, H2BW1, RP11-490D19.8, RPL38P4, AC105052.1,
CD1C, HIF1AP1, AC010150.1, TSPAN32, IPMKP1, RP11-478C6.4, ATP13A5, CYCSP55, RP11-307O1.1, RP11-497K15.1, CTD-2017D15.1, EIF1P5, RP3-403A15.1, TBCAP3, CRIP1P4, CCL15, RP11-829H16.5, RPL7AP12, RPS29P13, KRTCAP3, RP11-187E13.3, HSPE1P18, PABPC1P3, RP3-323K23.3, RP11-490K7.4,
CTSG, FCER1A, RP11-77K12.7, ABHD17AP3, NIPA2P2, KRASP1, CLEC4A, TRGV3, RP13-483F6.2, RP5-1053E7.2, ZNF165, TNFRSF18, COX4I1P2, MRPL37P1, RP11-356M17.1, CRIP1P2, CTD-3141N22.1, CYP2D7, RP11-767N6.2, RP4-539M6.18, AMZ2P2, AF165138.7, CYP2F1, EEF1A1P39, RP11-249C24.12,
AC006445.6, FPR2, RP11-439K3.4, RP3-437C15.1, RP11-262M14.2, RP11-178C3.6, S100A8, ABCG5, RP11-504P24.5, SMIM1, NSRP1P1, RP11-365O16.1, RP11-209A2.1, RP11-164N20.2, RFX4, RP11-666A8.11, OR10AE3P, HPGDS, RP11-654E17.2, RP11-108B14.4, AC104843.4, CYCSP46, RP11-344N17.11, RP11-577H5.1, AC090154.1,
PDCD1, ZNF101P2, RPL21P40, AC073551.1, CCL19, RP11-216N21.1, C10orf143, ELOCP32, RP11-364B6.2, CTC-559E9.6, ARSF, RP4-736I12.1, CELA2A, NPIPA3, ARMH1, AL355480.3, RP11-206L10.8, XXBAC-BCX105G6.12, FAAH2, PAX3, ALK, RP11-686D22.6, TRAF6P1, RP11-25H11.1, MRPS21P3,
RPS3AP1, SNRPGP1, RP11-122C5.2, RP11-502F1.2, VWA7, OR8S1, RP4-612B18.3, CTLA4, RP11-436J20.1, SLC6A11, CCT4P2, HLA-DRB2, LYLDT1, RPL21P107, RP11-104C4.6, USP9YP3, RP11-259P15.1, RP11-451M19.2, TMEM210, RP11-270C12.3, SMPD4P1, RPL21P3, RP11-91I11.1, TIMM17BP1, SEPTIN7P3,
DYNLL1P6, AC006445.7, NDUFB4P9, ARMC8P1, RPL31P59, RPSAP24, AL138479.3, GZMM, CTB-31N19.4, TPT1P7, RP11-321A17.3, AC096649.1, AC108925.1, BEST2, FRG1KP, OTOG, AC068831.11, CTA-242H14.1, RP11-183C12.1, CTC-463N11.1, RPL23AP58, CFAP96, HIGD1AP10, ALG10, CFAP52,
TRGV2, RP11-270L13.1, PPIAP20, FLACC1, IGSF22, RP11-66N5.2, RPS26P34, RPL5P20, RP11-112N19.1, TBX19, RP11-485C11.1, ADGRG4, RP11-402J7.2, TRGVB, NSMCE3, RP11-505K9.4, RP11-175I6.1, CTB-88F18.3, RPSAP50, TRAV18, AL353898.1, CTD-2282P23.1, RAC1P1, RP5-994D16.12, AC005517.3,
ZNF8-ERVK3-1, RPL35AP19, EIF1P3, RP5-890O15.3, RPL35P9, SPTLC1P5, OR1J1, IPO7P1, RP11-144C15.1, AIPL1, RP11-157F20.1, AC093106.4, SIRPB3P, PINLYP, MRPL42P4, ZNF57, KBTBD8, AC083863.5, CFHR3, RP11-641C17.1, AL121657.4, RP11-959I15.1, RP13-824C8.2, ZDHHC4P1, RHCE,
RPL12P30, HNRNPA1P3, NPM1P2, MICOS10P2, TRAV12-3, RPS29P6, RP11-446E24.4, DSG3, RP11-90H3.2, LPAL2, IMMP1LP2, RP11-318G8.1, AC093162.3, NPM1P22, MCHR2, CYP4F30P, AC005086.1, RP3-481F12.1, CDC42P6, RPL17P1, AP000344.4, RPL12P39, SNX31, TPTE2P1, KRT18P59,
AC015977.5, TP53AIP1, IMMP1L, RPL34P33, SFT2D1, HMGN3P1, EIF5P1, QNG1, YWHAZP6, RP11-162A23.5, RP3-522D1.2, RP11-193F5.4, DOK2, LSM3P3, COX7CP1, SLC25A41, MIA2, RPL21P42, AC098828.3, RP3-399J4.2, RP4-576H24.4, CCDC77, RP11-366L18.1, RPL21P136, UBE2L4
